Organism: Xenopus tropicalis
Source: Gene Ontology annotations
Aspect: molecular function
Evidence codes: IEA electronic annotation; ISS sequence or structural similarity

Genes annotated directly (1):
- nudt17 (nudix hydrolase 17): enables, IEA; ISS

Genes annotated directly: enables, IEA (4):
dcp1a, dcp1b, dcp2, nudt16

GO term: 5'-(N(7)-methylguanosine 5'-triphospho)-[mRNA] hydrolase activity
Catalysis of the reaction: a 5'-end (N7-methyl 5'-triphosphoguanosine)-ribonucleoside in mRNA + H2O = a 5'-end phospho-ribonucleoside in mRNA + N7-methyl-GDP + H+.
Identifier: GO:0140933
Synonyms: m(7)GpppN-mRNA hydrolase activity
Parent terms: is a pyrophosphatase activity
